# Target SNARE coiled-coil domain

Organism: Homo sapiens
Source: Harmonizome dataset InterPro Predicted Protein Domain Annotations
Set type: protein domain
Association: protein-protein domain associations by sequence similarity to domain signatures
Measurement: association by computational motif search

Genes (27):
ABI1, ABI2, BET1, BET1L, SNAP23, SNAP25, SNAP29, SNAP47, STX10, STX11, STX12, STX16, STX17, STX19, STX1A, STX1B, STX2, STX3, STX4, STX5, STX6, STX7, STX8, TSNARE1, UACA,
VTI1A, VTI1B

Link: https://www.ebi.ac.uk/interpro/entry/IPR000727
